Organism: Homo sapiens
Source: DisGeNET, curated associations
Class: Disease or Syndrome

Associated genes (36):
- BCS1L (BCS1 ubiquinol-cytochrome c reductase complex chaperone): score 0.30; CLINGEN; 6 papers
- COX10 (cytochrome c oxidase assembly factor heme A:farnesyltransferase COX10): score 0.30; CLINGEN; 7 papers
- COX15 (cytochrome c oxidase assembly factor COX15): score 0.30; CLINGEN; 6 papers
- NDUFA1 (NADH:ubiquinone oxidoreductase subunit A1): score 0.30; CLINGEN; 10 papers
- NDUFA2 (NADH:ubiquinone oxidoreductase subunit A2): score 0.30; CLINGEN; 9 papers
- NDUFA9 (NADH:ubiquinone oxidoreductase subunit A9): score 0.30; CLINGEN; 5 papers
- NDUFA10 (NADH:ubiquinone oxidoreductase subunit A10): score 0.30; CLINGEN; 5 papers
- NDUFS1 (NADH:ubiquinone oxidoreductase core subunit S1): score 0.30; CLINGEN; 12 papers
- NDUFS3 (NADH:ubiquinone oxidoreductase core subunit S3): score 0.30; CLINGEN; 10 papers
- NDUFV1 (NADH:ubiquinone oxidoreductase core subunit V1): score 0.30; CLINGEN; 10 papers
- NDUFS4 (NADH:ubiquinone oxidoreductase subunit S4): score 0.30; CLINGEN; 12 papers
- NDUFS8 (NADH:ubiquinone oxidoreductase core subunit S8): score 0.30; CLINGEN; 9 papers
- NDUFV2 (NADH:ubiquinone oxidoreductase core subunit V2): score 0.30; CLINGEN; 2 papers
- PDHA1 (pyruvate dehydrogenase E1 subunit alpha 1): score 0.30; CLINGEN; 8 papers
- SDHA (succinate dehydrogenase complex flavoprotein subunit A): score 0.30; CLINGEN; 8 papers
- SURF1 (SURF1 cytochrome c oxidase assembly factor): score 0.30; CLINGEN; 9 papers
- SUCLG1 (succinate-CoA ligase GDP/ADP-forming subunit alpha): score 0.30; CLINGEN; 9 papers
- SUCLA2 (succinate-CoA ligase ADP-forming subunit beta): score 0.30; CLINGEN; 13 papers
- SCO2 (synthesis of cytochrome C oxidase 2): score 0.30; CLINGEN; 7 papers
- LRPPRC (leucine rich pentatricopeptide repeat containing): score 0.30; CLINGEN; 8 papers
- FARS2 (phenylalanyl-tRNA synthetase 2, mitochondrial): score 0.30; CLINGEN; 7 papers
- ETHE1 (ETHE1 persulfide dioxygenase): score 0.30; CLINGEN; 10 papers
- UQCRQ (ubiquinol-cytochrome c reductase complex III subunit VII): score 0.30; CLINGEN; 2 papers
- TACO1 (translational activator of cytochrome c oxidase I): score 0.30; CLINGEN; 3 papers
- TTC19 (tetratricopeptide repeat domain 19): score 0.30; CLINGEN; 8 papers
- PTCD3 (pentatricopeptide repeat domain 3): score 0.30; CLINGEN; 3 papers
- FOXRED1 (FAD dependent oxidoreductase domain containing 1): score 0.30; CLINGEN; 6 papers
- IARS2 (isoleucyl-tRNA synthetase 2, mitochondrial): score 0.30; CLINGEN; 4 papers
- NDUFA12 (NADH:ubiquinone oxidoreductase subunit A12): score 0.30; CLINGEN; 3 papers
- NARS2 (asparaginyl-tRNA synthetase 2, mitochondrial): score 0.30; CLINGEN; 2 papers
- SLC19A3 (solute carrier family 19 member 3): score 0.30; CLINGEN; 10 papers
- GFM2 (GTP dependent ribosome recycling factor mitochondrial GFM2): score 0.30; CLINGEN; 4 papers
- GFM1 (G elongation factor mitochondrial 1): score 0.30; CLINGEN; 6 papers
- NDUFS7 (NADH:ubiquinone oxidoreductase core subunit S7): score 0.30; CLINGEN; 7 papers
- PET100 (PET100 cytochrome c oxidase chaperone): score 0.30; CLINGEN; 4 papers
- PET117 (PET117 cytochrome c oxidase chaperone): score 0.30; CLINGEN; 3 papers

Disease: Leigh Syndrome due to Mitochondrial Complex V Deficiency
UMLS: C1850600
